Organism: Gallus gallus
Source: Gene Ontology annotations
Aspect: biological process
Evidence codes: IBA biological aspect of ancestor; IEA electronic annotation

Genes annotated directly (1):
- HERPUD1 (homocysteine inducible ER protein with ubiquitin like domain 1): involved in, IBA; IEA

Genes annotated directly: involved in, IEA (9):
- PARK7 (Parkinsonism associated deglycase)
- WFS1 (wolframin ER transmembrane glycoprotein)
- BCL2L1 (BCL2 like 1)
- CREB3L4 (cAMP responsive element binding protein 3 like 4)
- PARK2 (parkin RBR E3 ubiquitin protein ligase)
- PTPN1 (protein tyrosine phosphatase non-receptor type 1)
- LOC107050103 (E3 ubiquitin-protein ligase synoviolin-like)
- LRRK2 (leucine rich repeat kinase 2)
- OPA1 (OPA1, mitochondrial dynamin like GTPase)

Further genes annotated to more specific terms (1):
- A0A8V1A7Z6

GO term: negative regulation of endoplasmic reticulum stress-induced intrinsic apoptotic signaling pathway
Any process that stops, prevents or reduces the frequency, rate or extent of an endoplasmic reticulum stress-induced intrinsic apoptotic signaling pathway.
Identifier: GO:1902236
Synonyms: down regulation of apoptosis in response to ER stress; down regulation of apoptosis triggered by ER stress; down regulation of endoplasmic reticulum stress-induced apoptosis; down regulation of ER stress-induced apoptosis; down regulation of intrinsic apoptotic signaling pathway in response to endoplasmic reticulum stress; down regulation of intrinsic apoptotic signaling pathway induced by endoplasmic reticulum stress
Parent terms: is a regulation of endoplasmic reticulum stress-induced intrinsic apoptotic signaling pathway; is a negative regulation of response to endoplasmic reticulum stress; is a negative regulation of intrinsic apoptotic signaling pathway
Regulates: negatively regulates intrinsic apoptotic signaling pathway in response to endoplasmic reticulum stress
Child terms with annotated genes: negative regulation of endoplasmic reticulum stress-induced neuron intrinsic apoptotic signaling pathway (2)
